6,7-dihydropteridine reductase activity
Xenopus laevis, Gene Ontology annotations

Catalysis of the reaction: NAD(P)+ + 5,6,7,8-tetrahydropteridine = NAD(P)H + H+ + 6,7-dihydropteridine.

Identifier: GO:0004155
Synonyms: dihydropteridine reductase activity
Parent terms: is a oxidoreductase activity, acting on the CH-NH group of donors, NAD or NADP as acceptor
Aspect: molecular function
Evidence codes: IEA electronic annotation

Genes annotated directly (2):
- qdpr.L (quinoid dihydropteridine reductase L homeolog): enables, IEA
- qdpr.S (quinoid dihydropteridine reductase S homeolog): enables, IEA
